# CSRNP3 (cysteine and serine rich nuclear protein 3)

Organism: Homo sapiens
Source: ChEA3 tissue library, lung
Content: genes co-expressed with the factor in samples of this tissue

Co-expressed genes (300):
ADGRL3, ARHGAP28, WNK3, ADGRB3, HFM1, FAT3, NREP, STXBP5L, CNTNAP2, SOX5, NLGN1, PTPRD, CTNNA3, UNC13C, SV2B, ADAM22, FREM2, UGT2A1, ROBO2, TET1, ST8SIA3, PEX5L, KCNH5, CLVS2, DCHS2,
FREM1, SLC1A2, EPHA7, NAALAD2, ZNF711, FZD3, BMPR1A, ZNF334, CSMD3, SCN2A, ST18, ZNF124, MYO3A, HYDIN2, ST8SIA5, PIEZO2, NRXN1, SCG3, ZNF532, HECTD2, FOXP2, LARGE1, KCNH8, DCC, SLCO5A1,
HEMK2, TFDP2, TMOD2, CEP97, UNC79, CBFA2T2, GRM2, KCNC1, OCA2, DOK6, MEOX2, SPTA1, ROBO1, REV3L, EGFEM1P, DPY19L3, FER, RSPO2, COL24A1, ACADSB, UGT8, GUCY1A2, CNTN2, BSN, CLASP2,
FAT4, ZBTB37, TMEM132C, BCL7A, ZNF423, ANK2, ASPA, MBD5, SHPRH, ATRNL1, TNR, TCP10L3, RIMBP2, PGAP1, FOXD4L5, PIK3C3, PROX1, RP11-9J18.1, DMD, MTCO1P1, SLC18A1, NWD2, SEPTIN3, USH2A, STAB2,
CNTN5, PATE4, PGBD5, DTNA, AGO3, CLSTN2, GABRB2, REDIC1, GABRR3, PLP1, OR11A1, LRP1B, TBC1D32, HS6ST3, UNC5C, PGR, NXPH1, ABAT, HBG2, SMAD9, DYNAP, GALNT8, KCNMB2, DNAH8, CNTN3,
ZSCAN30, GFRA2, POFUT3, ILDR2, GOLGA8CP, SLC6A5, GRIA2, RGS8, TBC1D29P, POU6F2, TBCK, ZDHHC15, RPL3L, ANKRD34C, TECRL, RGMA, KSR2, ZNF519, PTBP2, PPIP5K2, DBT, B3GAT1, NAPG, IGFL4, HUNK,
CHRNA7, FAM135B, ZNF445, DSCAM, GRIN2B, LRTM3, GSTM2, DUX4L26, USP33, KLHL1, TTC34, PPFIA2, AP002962.1, ZNF280D, GADL1, RP11-526A4.1, UNC80, KATNAL2, ZAN, GSK3B, UTS2B, SCN10A, TTL, SLC35A5, FAR2P1,
SLC22A8, ANKRD20A8P, PSG7, USP17L7, ACSM2A, PLPPR4, ESRRG, KCTD16, CECR7, TECTA, CADPS, WSCD1, LINC02898, DCLK1, AC079355.1, RP11-402K9.1, EPPIN, COL21A1, FAXC, CT476828.21, CT476828.5, OR4A14P, ZNF667, CCDC169, TEX9,
SULT1E1, B3GALT2, EYS, CYP46A1, SACK1F, MEX3A, SLCO1A2, SETMAR, DPY19L2P1, RP11-47I22.4, RP11-718L23.1, PLPPR1, DACH2, CRMP1, IMPG1, SLC22A25, MMP16, SHC4, DUX4L19, AL023806.1, RP11-484L7.2, GABRG1, TTC6, KCNA2, NCAM1,
UBN2, RP11-726G1.1, LRRC55, ZNF670-ZNF695, SCRN3, GLIPR1L2, TMEM178B, PACRGL, ZNF780A, SRD5A1, MPPED2, CCDC171, ZNF471, PRDM6, CSMD2, CHP2, ERVW-1, RGSL1, RP11-74M13.4, POU3F2, ZFPM2, SLC35F4, SCHIP1, RAB39A, LRRTM4,
GALNTL6, DPP10, SBF2, AC008072.1, C4BPB, EFCAB6, ABCC9, CACNB4, USP49, INTU, USP41P, CAPS2, ZNF37BP, TSHZ2, NXNL2, CACNA1B, ADCY8, RP5-1063M23.3, STK33, RP11-629F19.1, SPTLC3, TTC7B, ZKSCAN3, MYORG, PEG3,
HTRA4, ANKRD20A3P, TRIM71, RP11-749H20.3, LCLAT1, ADCY1, APOL4, FREM3, TRIM67, GABRG3, MTARC1, MAPK4, RP11-574M7.1, DPYSL5, EFCAB3, HEPACAM2, POTEC, ZC3H11D, SLC5A12, TUT4, PRSS35, GSG1, ZNF562, PDZD9, CDC27P1
